Set: KURAMOCHI
Species: Homo sapiens
Database: Harmonizome dataset COSMIC Cell Line Gene Mutation Profiles
Set type: cell line
Association: gene-cell line associations by mutation of gene in cell line
Measurement: gene mutation by data aggregation

Genes (529):
CCDC110, MGST1, GTF2IRD2B, TRIM17, THADA, KIFC2, SEMA5A, GON4L, FAT2, ZNF382, COLEC11, CCIN, SLX4, SPARC, TFCP2L1, NPHP4, SEMA6D, LRP8, SLC6A18, DMKN, NCAM1, PTPRN2, ACAA1, CYP4A11, CHST11,
KCTD14, CCDC175, IGHMBP2, ELF4, GNAS, CLASP1, DENND2C, ZNF474, CYP4F11, ADGRB3, SPATA21, ATM, H2AC14, TMEM171, DIPK1B, LCE4A, KCNE4, SLCO4A1, VSIG2, DNAH12, ANO9, AQP7, LMOD2, CHRD, ERCC5,
AGO2, MIPEP, XRN1, TEC, FADS6, GGA2, CSDE1, ABLIM3, NPBWR2, ITPR3, PRR12, GAPDH, PLXNA1, MS4A4E, ITGA6, HMGCS2, TAT, KSR2, MICAL2, SREK1, MORC1, NUP210, ARFGAP3, BMPR2, GSTCD,
ZFHX3, WNK1, NOD2, ANO7, DRD2, FER1L6, PDE6B, LRRC46, FCRL1, GPC5, PKD1L3, CACNA1I, CST9, MICU3, TMEM38B, CNGA4, FERMT1, FLT1, DEFB121, COL15A1, PCDHB13, SCFD1, TDRD5, CDH18, GRIN2D,
FSIP2, MUC12, FNDC1, DDX52, CARMIL3, SLC8A2, SH3D19, ADAMTS3, TAP1, NUP93, PKM, ADAMTSL1, TENT5A, CRACD, SPSB2, OR8D1, NLRP13, TRAF6, ZNF418, HLA-B, CCNB3, PAX3, PSMB8, AGER, STX2,
MACF1, HNRNPK, PXDNL, ZRANB3, NIPAL1, OR52B6, A1CF, GNAT1, PLEC, TTN, TAS1R3, SRGAP2, CACNA1B, BLTP1, ECM1, KCNRG, ZNF268, CAVIN2, PPP1R3C, MSLNL, TPCN1, APOA4, ADAM28, HGF, POTED,
TMEM132C, MUSK, SMTN, NRXN3, NIFK, JMJD1C, FICD, KRTAP26-1, PRR18, NFATC2IP, HOOK2, USP13, EAF2, MC1R, KIAA2013, CHST12, LHFPL6, TMEM53, HMMR, PNPLA6, ZNF496, EZH1, MUC4, SYNJ2, CLK2,
CCDC74A, SLC22A1, MUC20, GNA11, THSD7A, ATP4A, ENAM, VWA8, EIF2AK4, DTNBP1, CMYA5, B3GALT4, DAW1, LRBA, PADI3, KANSL1, CNMD, FLG, ZFHX4, RLF, ZBTB17, ANKS1A, TTLL4, HPSE2, SENP7,
POLQ, TG, HERC1, RCHY1, DGCR6, BTBD8, PCNT, SPON1, EPB41L3, CYP26A1, RAI1, PER2, CUL9, RNF26, MS4A1, DNAH6, CD4, HLA-A, SLC2A9, HR, LOXL4, HTR6, MAT1A, ZNF606, CEP170,
MUC16, SHANK2, ARHGAP20, SLC2A1, PCLO, CHM, CDX2, FRK, UCP3, RNF180, TERT, RBFA, ATP8A2, NCAPG2, LBX1, ERICH6B, PRKDC, POTEF, IFT46, HEPHL1, CACNG3, TMC6, ZNHIT6, ADCY7, CEP192,
IDO2, KIF17, JCAD, MTCL1, KRT18, F2RL3, CA1, ZBTB21, UBE4B, ILF2, TEAD4, LSS, NDUFA5, KRTCAP3, MUC5AC, GIPR, MYH2, SPTBN1, CDH5, ATG2A, CRYGA, DRC11, FCGR3A, ZW10, BPIFB6,
ABCC1, NOC4L, MTRR, DYDC2, LARS1, LCE1C, SLC43A1, ADGRF3, KANK1, ANKRD52, RADIL, OR2W3, CHD7, LRRC32, TLR6, ABCA6, ACAT2, MCM7, MOCOS, EPHB4, KLRF1, ATAD3C, ANKRD24, ANKRD36, TIAM2,
PARP6, EFL1, VSTM2L, KLHDC7A, HRNR, PLEKHG5, POGK, LRRC10, TRIOBP, CD81, MGST2, MKI67, RP1L1, TLR4, DIP2B, KIR2DL1, CABP5, MUC6, FGD3, HCLS1, WDR90, DMXL2, BASP1, CHMP4C, ZNF133,
ALG12, SLC36A3, LRFN1, FREM2, MTMR12, BDH2, CEP97, SEC24A, ZDBF2, LRP10, RAD51AP2, CCDC74B, VPS13C, H2AZP2, NCAPH2, KRTCAP2, NR6A1, IFT57, ANKFN1, ZDHHC11, ZNF536, PAOX, DCT, JAKMIP3, CACNA1E,
BAZ1B, SYNGR2, SACS, COX15, CD53, MUC5B, P4HA2, TRIM10, TLR5, CDK11B, NRCAM, ATP11A, GNAL, BRCA2, RSPO3, ETS1, SIGLEC15, D2HGDH, NOTCH1, PLD1, ZMIZ2, PPP6R1, SPOPL, KPNA4, DPYSL4,
ZNF99, LRP5, ZNF334, ZNF491, CASP12, ARFGEF3, ZFAND5, PVRIG, MMUT, KDM3A, ZNRF4, NTRK3, CHMP5, TRMT1L, UBA52, TFRC, SELP, LAMA3, ITCH, CNTRL, FZR1, SLCO1C1, FOXS1, TAF1L, B3GALT2,
RNF128, C1S, PLIN4, FGA, AIPL1, DHX37, RETSAT, PRR23C, NCOA2, FMN2, PDGFD, ANKMY1, PLD5, MS4A14, CEMIP2, EME1, GATAD1, KMT2C, WDR62, FZD9, BRD7, OXTR, DMGDH, TP53, PHACTR1,
LNPEP, PEX5L, ZNF860, MFSD6L, FBN3, DNAH5, OR5K1, SAMD9L, DIS3, CNDP1, RAF1, PADI4, CRYBB2, RBAK, DGKD, WDR64, PTPRM, VWA3A, NOX3, FAT3, CYP4A22, NPM1, USP20, EYA2, ELAPOR2,
ABI3BP, TUBG2, MED16, TSPAN4, DDX28, CCDC39, EWSR1, DAAM2, HBS1L, KCTD13, PPP2R1B, MAP3K20, MED12L, OPA1, CROCC, PRB2, NBEAL2, NCKAP5, MCMDC2, CDH8, ZNF304, MBD3, HSDL2, IL17RC, FGD4,
SIK2, SH3BP5L, PREPL, TNR, PSME4, TJP2, SPHKAP, PLEKHG6, OR6C2, HAO1, ECE2, IL6R, SVIL, SMAD4, MAN2B2, CCDC180, KIF3B, ZNF787, RPP40, ZNF101, PPP2R2C, POLR2A, LCP2, IRX1, ROS1,
ETV7, SALL2, KIF4A, SBF1, ADGRL1, WDR20, CILK1, NDST1, ZNF646, CHRNB1, SYNE1, THBS1, PCDHB12, TAS2R19, ID4, MDH1B, HERPUD1, TAS1R1, DNAH1, METTL4, TGM1, PJA2, FHAD1, PCDH7, CFAP100,
LRP2, SGTA, HHIPL2, PKHD1L1
